Gene set: tti2
Species: Homo sapiens
Database: Harmonizome dataset GeneRIF Biological Term Annotations
Description: TELO2 interacting protein 2. This gene encodes a regulator of the DNA damage response. The protein is a component of the Triple T complex (TTT) which also includes telomere length regulation protein and TELO2 interacting protein 1. The TTT complex is involved in cellular resistance to DNA damage stresses and may act as a regulator of phosphoinositide-3-kinase-related protein kinase (PIKK) abundance. [provided by RefSeq, May 2013] (NCBI Entrez Gene Database, 80185)
Set type: biological term
Association: gene-biological term associations from literature-supported statements describing functions of genes
Measurement: association by literature curation

Genes (5):
- ATM (ATM serine/threonine kinase)
- ATR (ATR checkpoint kinase)
- TELO2 (telomere maintenance 2)
- TTI1 (TELO2 interacting protein 1)
- TTI2 (TELO2 interacting protein 2)
